Organism: Homo sapiens
Source: Gene Ontology annotations
Aspect: biological process
Evidence codes: IDA direct assay; IEA electronic annotation; ISS sequence or structural similarity; TAS traceable author statement

Genes annotated directly (8):
- CD300A (CD300a molecule): involved in, IDA PMID:17588661
- CLEC12A (C-type lectin domain family 12 member A): involved in, IDA PMID:34234773; IEA
- FCGR2B (Fc gamma receptor IIb): involved in, TAS PMID:26683154
- GRN (granulin precursor): involved in, IDA PMID:12526812
- MIR125A (microRNA 125a): acts upstream of, ISS (occurs in lung) PMID:30089723
- PTPN11 (protein tyrosine phosphatase non-receptor type 11): involved in, IDA PMID:34234773; IEA
- PTPN6 (protein tyrosine phosphatase non-receptor type 6): involved in, IDA PMID:34234773; IEA
- SRC (SRC proto-oncogene, non-receptor tyrosine kinase): involved in, IDA PMID:34234773

GO term: negative regulation of neutrophil activation
Any process that stops, prevents or reduces the frequency, rate or extent of neutrophil activation.
Identifier: GO:1902564
Synonyms: down regulation of neutrophil activation; down-regulation of neutrophil activation; downregulation of neutrophil activation
Parent terms: is a negative regulation of leukocyte activation; is a regulation of neutrophil activation
Regulates: negatively regulates neutrophil activation
